thiopurine
Homo sapiens, Harmonizome dataset GeneRIF Biological Term Annotations

Set type: biological term
Association: gene-biological term associations from literature-supported statements describing functions of genes
Measurement: association by literature curation

Genes (8):
- ABCC4 (ATP binding cassette subfamily C member 4 (PEL blood group))
- TPMT (thiopurine S-methyltransferase)
- ITPA (inosine triphosphatase)
- PRKCZ (protein kinase C zeta)
- MTHFR (methylenetetrahydrofolate reductase)
- HLA-DRB1 (major histocompatibility complex, class II, DR beta 1)
- GSTM1 (glutathione S-transferase mu 1)
- HLA-DQA1 (major histocompatibility complex, class II, DQ alpha 1)
